Wilms tumor protein (WT1)
Therapeutic Target Database, clinical trial target

Gene: WT1
Synonyms: Wilms' tumour 1 protein; WT33; WT1 protein
Class: EGR C2H2-type zinc-finger
Function: Recognizes and binds to the DNA sequence 5'-GCG(T/G)GGGCG-3'. Regulates the expression of numerous target genes, including EPO. Plays an essential role for development of the urogenital system. It has a tumor suppressor as well as an oncogenic role in tumor formation. Function may be isoform-specific: isoforms lacking the KTS motif may act as transcription factors. Isoforms containing the KTS motif may bind mRNA and play a role in mRNA metabolism or splicing. Isoform 1 has lower affinity for DNA, and can bind RNA. Transcription factor that plays an important role in cellular development and cell survival.

Drugs by highest clinical status
Phase 2: WT1 peptide vaccine; WT1-targeted autologous dendritic cell vaccine; FPI-01; Combined PR1/WT1 vaccine
Phase 1/2: WT-4869 (modulator)
Phase 1: GSK-2130579A; INNO-305 (modulator)
